Organism: Rattus norvegicus
Source: Rat Genome Database disease ontology annotations
Evidence codes: ISO sequence orthology

Genes annotated directly (5):
- Bcl10 (BCL10, immune signaling adaptor): ISO from CTD
- Gfi1 (growth factor independent 1 transcriptional repressor): disease progression, ISO PMID:15231650
- RT1-Ba (RT1 class II, locus Ba): ISO PMID:16234023
- RT1-Bb (RT1 class II, locus Bb): ISO PMID:16234023
- Tp53 (tumor protein p53): ISO from GAD PMID:15118671

Further genes annotated to more specific terms (3):
Birc3, Cd79b, Cxcr4

Disease: marginal zone lymphoma
A B-cell lymphoma arising from the marginal zone of lymphoid tissues that is characterized by the presence of small to medium sized atypical lymphocytes.
Identifier: DOID:0050748
Synonyms: marginal zone B-cell lymphoma
Parent terms: is a B-cell lymphoma
Child terms with annotated genes: splenic marginal zone lymphoma (1); extranodal marginal zone lymphoma of mucosa-associated lymphoid tissue (4)
